# Ligand-independent caspase activation via DCC

Organism: Rattus norvegicus
Source: Reactome, Enrichment Map gene sets
Note: members projected from human orthologs

Genes (4):
- Casp3 (caspase 3)
- Appl1 (adaptor protein, phosphotyrosine interacting with PH domain and leucine zipper 1)
- Casp9 (caspase 9)
- Dcc (DCC netrin 1 receptor)

Identifier: 10185275
